NFATC1
Homo sapiens, Enrichr library BioPlex 2017

Set type: proteins that physically interact with the named protein or belong to its complex
Resource: http://bioplex.hms.harvard.edu/

Genes (12):
- SEMA7A (semaphorin 7A (JohnMiltonHagen blood group))
- HMGCS2 (3-hydroxy-3-methylglutaryl-CoA synthase 2)
- ZMYND19 (zinc finger MYND-type containing 19)
- PLOD1 (procollagen-lysine,2-oxoglutarate 5-dioxygenase 1)
- ARMC8 (armadillo repeat containing 8)
- OBSL1 (obscurin like cytoskeletal adaptor 1)
- PPP3CC (protein phosphatase 3 catalytic subunit gamma)
- MKLN1 (muskelin 1)
- PPP3R1 (protein phosphatase 3 regulatory subunit B, alpha)
- LRRC28 (leucine rich repeat containing 28)
- DNAAF2 (dynein axonemal assembly factor 2)
- PPP3CA (protein phosphatase 3 catalytic subunit alpha)
